ciliated epithelial cell
Danio rerio, FishEnrichr library Phenotype GeneRIF

Set type: genes linked to the term through PubMed papers that mention both

Genes (13):
sdc2, fgf2, dnmbp, cobl, ahi1, anks3, cetn4, tbx16, arhgef11, rab8a, cc2d2a, kif17, tbxta
